# Encephalomyelitis acute disseminated

Organism: Rattus norvegicus
Source: miEAA, MNDR precursor

microRNAs (21):
rno-mir-25, rno-mir-132, rno-mir-541, rno-mir-872, rno-mir-93, rno-mir-146b, rno-mir-143, rno-mir-140, rno-mir-127, rno-mir-196c, rno-mir-223, rno-mir-210, rno-mir-92b, rno-mir-1, rno-mir-199a, rno-mir-224, rno-mir-369, rno-mir-146a, rno-mir-133a, rno-let-7b, rno-mir-21
